# von Willebrand's disease

Organism: Danio rerio
Source: Alliance of Genome Resources disease annotations
Evidence codes: IEA electronic annotation

A hemophilia that is a hereditary abnormality which slows the blood clotting process. It arises from a qualitative or quantitative deficiency of von Willebrand factor (vWF), a multimeric protein that is required for platelet adhesion.

Associated genes (3):
- f3a (coagulation factor III, tissue factor a): implicated via orthology, IEA based on F3 (Hsa)
- vwf (von Willebrand factor): implicated via orthology, IEA based on VWF (Hsa), Vwf (Mmu), Vwf (Rno)
- f3b (coagulation factor III, tissue factor b): implicated via orthology, IEA based on F3 (Hsa)

Further genes annotated to more specific terms (5):
- f8 (coagulation factor VIII, procoagulant component)
- itga2.2 (integrin subunit alpha 2, tandem duplicate 2)
- itga2.3 (integrin, alpha 2 (CD49B, alpha 2 subunit of VLA-2 receptor), tandem duplicate 3)
- itga2b (integrin subunit alpha 2b)
- plat (plasminogen activator, tissue)

Identifier: DOID:12531
Synonyms: Angiohemophilia; angiohemophilias; HEREDITARY VON WILLEBRAND DISEASE; Vascular Hemophilia; Vascular Hemophilias; vascular pseudohemophilia
Parent terms: is a hemophilia; is a blood platelet disease; is a Inherited Blood Coagulation Disease; is a Coagulation Protein Disorders
Child terms with annotated genes: von Willebrand's disease 1 (5); von Willebrand's disease 2 (5); von Willebrand's disease 3 (1)
